GO term: CCR4 chemokine receptor binding
Species: Rattus norvegicus
Database: Gene Ontology annotations
Description: Binding to a CCR4 chemokine receptor.
Identifier: GO:0031729
Parent terms: is a CCR chemokine receptor binding
Aspect: molecular function
Evidence codes: IPI physical interaction

Genes annotated directly (1):
- Ccl17 (C-C motif chemokine ligand 17): enables, IPI with RGD:1347259 PMID:18856064
